Organism: Homo sapiens
Source: miEAA, miRWalk GO mature

microRNAs (22):
- hsa-let-7b-5p
- hsa-miR-101-3p
- hsa-miR-128-3p
- hsa-miR-15b-5p
- hsa-miR-181a-5p
- hsa-miR-199a-3p
- hsa-miR-28-5p
- hsa-miR-30a-5p
- hsa-miR-30c-5p
- hsa-miR-320a-3p
- hsa-miR-320b
- hsa-miR-335-5p
- hsa-miR-34a-5p
- hsa-miR-423-3p
- hsa-miR-424-5p
- hsa-miR-483-5p
- hsa-miR-497-5p
- hsa-miR-7-5p
- hsa-miR-766-3p
- hsa-miR-769-5p
- hsa-miR-92b-3p
- hsa-miR-93-3p

microRNA set: GO0090170 regulation of golgi inheritance
